Organism: Canis lupus familiaris
Source: Gene Ontology annotations
Aspect: biological process
Evidence codes: IEA electronic annotation

Genes annotated directly: involved in, IEA (5):
- CACTIN (cactin, spliceosome C complex subunit)
- CARD8 (caspase recruitment domain family member 8)
- DEFB114 (defensin beta 114)
- LTF (lactotransferrin)
- NFKBIL1 (NFKB inhibitor like 1)

Further genes annotated to more specific terms (1):
ACOD1

GO term: negative regulation of lipopolysaccharide-mediated signaling pathway
Any process that stops, prevents, or reduces the frequency, rate or extent of signaling in response to detection of lipopolysaccharide.
Identifier: GO:0031665
Synonyms: down regulation of lipopolysaccharide-mediated signaling pathway; down-regulation of lipopolysaccharide-mediated signaling pathway; downregulation of lipopolysaccharide-mediated signaling pathway; negative regulation of lipopolysaccharide-mediated signalling pathway; negative regulation of LPS-mediated signaling pathway
Parent terms: is a negative regulation of response to biotic stimulus; is a negative regulation of signal transduction; is a regulation of lipopolysaccharide-mediated signaling pathway; is a negative regulation of response to external stimulus
Regulates: negatively regulates lipopolysaccharide-mediated signaling pathway
Child terms with annotated genes: tolerance induction to lipopolysaccharide (1)
